Gene list: Flupentixol
Species: Homo sapiens
Database: Enrichr library MAGMA Drugs and Diseases
Set type: genes mapped to variants associated with a trait
Resource: https://github.com/nybell/drugsets/tree/main/DATA/GENESETS

Genes (10):
- DRD2 (dopamine receptor D2)
- ADRA1A (adrenoceptor alpha 1A)
- DRD1 (dopamine receptor D1)
- DRD3 (dopamine receptor D3)
- CBX1 (chromobox 1)
- ATXN2 (ataxin 2)
- USP1 (ubiquitin specific peptidase 1)
- CHRM1 (cholinergic receptor muscarinic 1)
- HTR2A (5-hydroxytryptamine receptor 2A)
- DRD5 (dopamine receptor D5)
